Organism: Caenorhabditis elegans
Source: WormCat

Genes (81):
- aps-1 (AP complex subunit sigma)
- bcf-1 (bacterial colonization factor)
- byn-1 (Cell adhesion protein byn-1)
- C30G12.6 (uncharacterized protein)
- C49A9.9 (FHA domain-containing protein)
- ccdc-55 (Nuclear speckle splicing regulatory protein 1 homolog)
- ccm-3 (Programmed cell death protein 10 homolog)
- chp-1 (Cysteine and histidine-rich domain-containing protein 1)
- cpz-1 (Cathepsin Z-1)
- crim-1 (Cysteine-rich motor neuron 1 protein;Cysteine-rich motor neuron 1 protein-like)
- cubn-1 (Cubilin homolog)
- D1054.3 (SGS domain-containing protein)
- daf-31 (N-alpha-acetyltransferase daf-31)
- ego-2 (BRO1 domain-containing protein)
- ekl-4 (DNA methyltransferase 1-associated protein 1)
- ekl-7 (PEHE domain-containing protein)
- elac-2 (Zinc phosphodiesterase ELAC protein 2 homolog;ribonuclease Z)
- epn-1 (ENTH domain-containing protein)
- evl-14 (Cnd1 domain-containing protein)
- F10D11.6 (BPI1 domain-containing protein;Lipid-binding serum glycoprotein C-terminal domain-containing protein)
- F10D7.5 (NHR domain-containing protein;RING-type E3 ubiquitin transferase)
- F10E9.7 (uncharacterized protein)
- F13C5.2 (Bromo domain-containing protein)
- F16B4.5 (Heterogeneous nuclear ribonucleoprotein A1)
- F23B12.7 (uncharacterized protein)
- F26E4.7 (FAS1 domain-containing protein)
- F42A8.1 (uncharacterized protein)
- F54D1.6 (uncharacterized protein)
- F55F10.1 (Midasin;VWFA domain-containing protein)
- fdx-2 (2Fe-2S ferredoxin-type domain-containing protein)
- gip-2 (Gamma-tubulin interacting protein 2)
- hal-2 (Coiled-coil domain-containing protein)
- icln-1 (Methylosome subunit pICln)
- K01G5.10 (Haloacid dehalogenase-like hydrolase domain-containing protein 3)
- klu-2 (C2H2-type domain-containing protein)
- lin-3 (EGF-like domain-containing protein;Protein lin-3)
- M04B2.4 (FAD-dependent oxidoreductase domain-containing protein 1)
- mac-1 (Protein mac-1)
- mag-1 (Protein mago nashi homolog)
- mel-28 (Protein mel-28)
- ooc-5 (Torsin-like protein)
- oops-1 (OOcyte Partner of Spe-11 (oops-1))
- paf-2 (Platelet-activating factor acetylhydrolase homolog 2)
- pen-2 (Gamma-secretase subunit pen-2)
- perm-4 (PERMeable eggshell)
- phf-15 (PHD-type domain-containing protein)
- pig-1 (Maternal embryonic leucine zipper kinase)
- pro-3 (Protein SDA1 homolog)
- prx-1 (Peroxisomal ATPase PEX1)
- pwp-1 (WD_REPEATS_REGION domain-containing protein)
- R186.3 (ADP-ribosylation factor-related protein 1)
- rege-1 (Endoribonuclease rege-1)
- rig-6 (Contactin rig-6)
- snap-1 (Alpha-soluble NSF attachment protein;C2H2-type domain-containing protein)
- spe-11 (Spermatocyte protein spe-11)
- sqv-6 (Xylosyltransferase sqv-6;protein xylosyltransferase)
- srxa-10 (Serpentine receptor class XA 10)
- ssl-1 (Helicase ssl-1)
- sup-37 (C2H2-type domain-containing protein)
- T19D12.2 (VWFA domain-containing protein)
- tct-1 (Translationally-controlled tumor protein homolog)
- trpp-8 (Trafficking protein particle complex subunit 8)
- utx-1 (JmjC domain-containing protein)
- vab-1 (Ephrin receptor 1)
- vab-3 (Paired box protein 6 homolog)
- vpr-1 (Major sperm protein)
- W02D9.2 (Protein YIPF)
- W04D2.4 (C2H2-type domain-containing protein)
- wapl-1 (WAPL domain-containing protein;Wings apart-like protein homolog 1)
- xnd-1 (X chromosome NonDisjunction factor)
- Y111B2A.12 (WD_REPEATS_REGION domain-containing protein)
- Y37H9A.1 (Copper transport protein 86)
- Y43E12A.3 (BTB domain-containing protein)
- Y49F6B.2 (Fcf2 pre-rRNA processing C-terminal domain-containing protein)
- Y53C12B.1 (U3 small nucleolar RNA-associated protein 13 C-terminal domain-containing protein)
- Y54E10BL.1
- Y57G7A.5 (Coiled-coil domain-containing protein 96)
- Y71F9B.6 (Cyclin N-terminal domain-containing protein)
- Y79H2A.3 (C2H2-type domain-containing protein)
- ztf-13 (C2H2-type domain-containing protein)
- zyg-11 (Early embryogenesis protein zyg-11)

Category: Development: general
